Disease: Acantholysis
Species: Homo sapiens
Database: DisGeNET, all sources
UMLS: C0000887
Class: Pathologic Function

Score 0.1 to 0.3 (8):
- ATP2A2 (ATPase sarcoplasmic/endoplasmic reticulum Ca2+ transporting 2)
- DSG1 (desmoglein 1)
- DSP (desmoplakin)
- HLA-B (major histocompatibility complex, class I, B)
- JUP (junction plakoglobin)
- KRT2 (keratin 2)
- IKZF1 (IKAROS family zinc finger 1)
- ATP2C1 (ATPase secretory pathway Ca2+ transporting 1)

Score below 0.1, mostly text-mined (3):
CHRM1 CHRNA7 MMP9
